Transcription factor: ZBTB34 (zinc finger and BTB domain containing 34)
Species: Homo sapiens
Database: ChEA3 tissue library, ovary
Content: genes co-expressed with the factor in samples of this tissue

Co-expressed genes (300):
ZNF180, FAM133DP, AC000367.1, KLRK1, AKR1B1P2, OR2G3, LRRC34, RBMX2P5, NAP1L6P, TAS2R39, CTB-23I7.3, GUSBP8, GXYLT1P4, FTHL17, OR10J8P, AC091493.1, FXYD7, GXYLT1P3, CTD-2554C21.2, RP11-4K3__A.3, SAXO5, DLEU7, PLEKHM3, RP11-472B18.1, GAPDHP27,
RP1-217P22.2, RP1-13D10.2, OLA1P2, RP11-147B8.4, CKAP2L, FAR1P1, REP15, LYPD4, RPL29P25, PRAMEF18, RPL36AP48, CCNB3, MKRN4P, PRR20A, PRR20B, PRR20D, PRR20E, RBBP8P1, GNAT2, CTC-471F3.5, HMGB3P11, DNAJC27, RP11-503N18.5, MKRN9P, SLC7A15P,
CYP4F62P, ZNF221, TXLNG, PNLIP, ZNF641, RP11-697N18.2, KCTD9, FAM231B, MARK3P1, MYL6P4, RP3-391O22.3, HSD3BP4, TGM3, HNRNPA1P28, AL360294.1, FOXP2, AREL1, PROX2, GEN1, RP3-425P12.4, ZNF302, CTC-559E9.6, KLHL15, YME1L1, CPEB1,
IDNK, RND1, TRAV8-3, RP11-50E11.2, RP11-629F19.1, RPS4XP14, BTBD18, P4HA3, TTLL4, RPGRIP1L, KIAA0232, NIPSNAP3B, HNRNPA1P49, HMGB3P22, OR2W5, CELF5, CHD9, RP11-575G13.2, CRIPTO3, HMGB3P24, MTND5P1, AKR1B1P1, CH17-64J14.4, RIPPLY3, OR52B5P,
CDIN1, GAPDHP24, CHD5, TCF12, TAF1B, UBE2F-SCLY, ZNF827, CTD-2311M21.2, POLR2J2, PPIG, NPAP1P3, OR7G1, ASZ1, SYNRG, ZCWPW2, PLEKHA1, AC073063.10, MCM9, OR2A13P, CTBP2P4, SLC51B, TLCD2, RPL32P3, AC005307.3, RP11-497J7.4,
CAMKV, QTMAN, RP11-228M15.1, RP11-453N18.1, AC063976.7, TMEM81, APAF1, CIRSR, RP4-701O16.5, RP11-123C21.2, RP5-994D16.12, RP11-434C1.6, SPCS2P3, DYNC1I1, CD207, DGKI, BNIP3P41, ARHGAP23P1, RP3-525L6.2, RP11-166J5.1, ZNF887P, UPF2, USP9Y, LENG9, YWHAZP4,
PHLPP1, PIBF1, PAXBP1, RP5-1119A7.11, KRT9, RP11-383G6.4, RP11-648L3.1, RP11-142L4.3, RP11-294C11.10, OPRPN, FGD5P1, GTSF1L, OR4C14P, FNBP1P1, UNC119B, SINHCAFP1, OR6C69P, LARP1BP1, OR52E4, DICER1, KATNBL1P2, ZNF536, ZNF662, MIA, SMAD1,
WDR19, CYP4F8, RP11-712B9.6, HNRNPA1P24, RP4-535B20.2, MYADML, CH507-254M2.5, RP11-403I13.9, MYT1L, CNPY1, KRTAP9-6, UBE3D, RP11-692C23.1, AC011043.2, AC011841.1, ZMYND11, ZNF781, SMIM2, PHACTR3, OR5F1, CRIPTOP6, FHL5, CA1, RIC1, KDM5D,
POPDC1, DYNC1I2, SYNC, MLLT3, HMGB1P16, MDGA2, CDK4P1, GPR39, IGKV1D-42, CYP4F25P, H2AB1, PCDHGA8, MTCYBP23, TCP11L1, SALL4, AC006026.1, RP11-738O11.9, ZNF578, LA16C-60H5.7, AF121897.4, N4BP2, RP11-362F19.2, MOXD2P, JPH4, RMDN2,
SLC71A3P, CEP135, RP11-182N22.7, ROPN1B, OR7E116P, RP11-210K20.6, SIRAL2, CTC-490E21.13, RP11-546B8.3, ELF2, NME7, PNN, ALG1L7P, NSMAF, EMCN, AL590763.5, FAT2, MAPRE1P1, RHEBP1, PSMB7P1, RP11-353H3.1, SRSF12, PI4KAP1, RP11-323K10.1, RP11-420O16.2,
MOCS1P1, SPX, MTATP6P20, MISFA, ST6GALNAC3, RP11-635N19.2, DRC11L, HNRNPKP1, GEMIN6, ZNF224, GALP, RP11-419C5.2, CSMD2, IQUB, LYAR, CCDC77, RGSL1, API5P1, ACTG1P23, RP11-487I5.4, CCDC186, HMGB1P17, MTND2P5, PLA2G1B, RNF180,
RP11-768G7.1, SIGLECL1, MBL3P, NECAP1P2, CDH9, MARK3, CLCP2, PRIMPOL, SAP18P3, H3P38, CEACAMP2, OR4D5, OR7A17, RP11-560B16.5, TCEAL5, OR4A43P, DPY19L2P4, THAP12P4, SPACA7, SPACA5, MLECP1, RP11-485B17.10, PRR20C, RPSAP68, RP11-391J13.1
